microRNA set: BCL2L2-PABPN1
Species: Homo sapiens
Database: miEAA, miRTarBase mature

microRNAs (66):
- hsa-miR-1180-3p
- hsa-miR-6808-5p
- hsa-miR-6756-3p
- hsa-miR-6764-5p
- hsa-miR-670-3p
- hsa-miR-6881-3p
- hsa-miR-3179
- hsa-miR-6893-5p
- hsa-miR-3199
- hsa-miR-7111-3p
- hsa-miR-6867-3p
- hsa-miR-3127-3p
- hsa-miR-3202
- hsa-miR-214-3p
- hsa-miR-1237-3p
- hsa-miR-527
- hsa-miR-6871-5p
- hsa-miR-4271
- hsa-miR-4652-5p
- hsa-miR-3692-3p
- hsa-miR-4291
- hsa-miR-4725-3p
- hsa-miR-548v
- hsa-miR-4484
- hsa-miR-6780a-3p
- hsa-miR-6081
- hsa-miR-4716-3p
- hsa-miR-7161-3p
- hsa-miR-6868-3p
- hsa-miR-5193
- hsa-miR-4320
- hsa-miR-761
- hsa-miR-922
- hsa-miR-6783-5p
- hsa-miR-6798-5p
- hsa-miR-488-3p
- hsa-miR-5571-5p
- hsa-miR-629-3p
- hsa-miR-940
- hsa-miR-141-5p
- hsa-miR-1238-3p
- hsa-miR-6730-5p
- hsa-miR-6794-5p
- hsa-miR-5089-5p
- hsa-miR-1248
- hsa-miR-4779
- hsa-miR-3679-3p
- hsa-miR-4690-5p
- hsa-miR-3115
- hsa-miR-6757-3p
- hsa-miR-5681a
- hsa-miR-625-5p
- hsa-miR-101-5p
- hsa-miR-518a-5p
- hsa-miR-6780b-5p
- hsa-miR-3619-5p
- hsa-miR-144-3p
- hsa-miR-4514
- hsa-miR-8052
- hsa-miR-4713-5p
- hsa-miR-4722-5p
- hsa-miR-3124-3p
- hsa-miR-877-3p
- hsa-miR-1915-3p
- hsa-miR-4692
- hsa-miR-140-3p
